# AT3G10113 (part 1 of 6)

Organism: Arabidopsis thaliana
Source: AGRIS AtRegNet

DAP-seq targets, PMID 27203113 (15602):
2-Cys Prx B, 3BETAHSD/D1, 3xHMG-box2, 4CL2, 4CL3, 4CL5, 4CL8, 5-FCL, 5PTASE11, 5PTase12, A/N-InvC, A/N-InvD, AAC1, AAE12, AAE15, AAE16, AAE17, AAE18, AAE2, AAK6, AAO2, AAO3, AAP1, AAP3, AAP4,
AAP5, AAP6, AAP7, AAP8, AAPT2, AAR3, AAT1, AATP1, ABA1, ABA3, ABA4, ABAP1, ABCA1, ABCA10, ABCA12, ABCA2, ABCA3, ABCA5, ABCA8, ABCA9, ABCB1, ABCB11, ABCB16, ABCB17, ABCB19,
ABCB2, ABCB22, ABCB25, ABCB27, ABCB28, ABCB3, ABCB6, ABCB7, ABCC1, ABCC10, ABCC11, ABCC12, ABCC14, ABCC15, ABCC2, ABCC3, ABCC4, ABCC6, ABCC8, ABCD1, ABCD2, ABCE2, ABCF3, ABCF5, ABCG1,
ABCG10, ABCG11, ABCG12, ABCG13, ABCG15, ABCG16, ABCG17, ABCG18, ABCG2, ABCG20, ABCG21, ABCG25, ABCG29, ABCG3, ABCG30, ABCG31, ABCG32, ABCG33, ABCG34, ABCG37, ABCG38, ABCG39, ABCG41, ABCG42, ABCG43,
ABCG8, ABCI13, ABCI14, ABCI18, ABCI20, ABCI8, ABF1, ABF2, ABF3, ABF4, ABI1, ABI2, ABI3, ABI4, ABI5, ABO5, ABR1, ABS2, ACA.l, ACA10, ACA11, ACA2, ACA4, ACA8, ACA9,
ACAT2, ACBP4, ACBP5, ACBP6, ACC1, ACC2, ACD1-LIKE, ACD11, ACD32.1, ACD5, ACD6, ACHT2, ACHT3, ACHT5, ACI1, ACL, ACL5, ACO1, ACO2, ACO3, ACOS5, ACP3, ACP4, ACR1, ACR10,
ACR3, ACR4, ACR5, ACR7, ACR8, ACR9, ACS, ACS12, ACS5, ACS7, ACS8, ACS9, ACT1, ACT3, ACT4, ACT7, ACX1, ACX4, ADA2B, ADAP, ADC1, ADC2, ADF1, ADF11, ADF2,
ADF3, ADF5, ADF9, ADH1, ADK1, ADK2, ADL6, ADNT1, ADR1-L1, ADR1-L3, ADS1, ADS2, ADSS, ADT1, ADT4, ADT5, AE7, AFB2, AFB3, AFB4, AFB5, AFH1, AFH14, AFO, AFP3,
AFR, AG, AGAL1, AGAL2, AGC1.5, AGC2-1, AGD1, AGD13, AGD2, AGD5, AGD6, AGD9, AGF1, AGF2, AGG2, AGK2, AGL102, AGL12, AGL13, AGL14, AGL15, AGL17, AGL18, AGL19, AGL20,
AGL21, AGL23, AGL24, AGL26, AGL28, AGL31, AGL36, AGL38, AGL41, AGL42, AGL43, AGL44, AGL46, AGL48, AGL50, AGL53, AGL55, AGL57, AGL6, AGL61, AGL62, AGL66, AGL71, AGL72, AGL77,
AGL79, AGL8, AGL80, AGL82, AGL83, AGL86, AGL91, AGL93, AGL94, AGL95, AGL96, AGL97, AGO1, AGO10, AGO3, AGO7, AGO9, AGP1, AGP10, AGP12, AGP14, AGP16, AGP2, AGP20, AGP21,
AGP22, AGP24, AGP25, AGP26, AGP31, AGP4, AGP41, AGP5, AGP6, AGP7, AGP9, AGT2, AGT3, AGY1, AHA10, AHG1, AHG2, AHL1, AHL19, AHL20, AHP2, AHP4, AIB, AIF1, AIG1,
AIL5, AIL6, AILP1, AIP3, AIR1, AIR12, AIR3, AIRP1, AIRP2, AK-HSDH II, AKR2B, AKR4C10, AKR4C8, AL2, AL4, AL5, AL6, ALA1, ALA2, ALA3, AlaAT1, ALAAT2, ALB3, ALC, ALD1,
ALDH11A3, ALDH12A1, ALDH22A1, ALDH2B4, ALDH2B7, ALDH2C4, ALDH3F1, ALDH3H1, ALDH3I1, ALDH5F1, ALDH6B2, ALE1, ALE2, ALF4, ALF5, ALG10, ALL1, ALMT1, ALMT12, ALMT6, ALMT9, ALN, ALP, ALPHA DOX2, ALPHA-SNAP1,
ALPHA-SNAP2, ALPHA-VPE, ALY1, ALY2, ALY3, ALY4, AME3, AMI1, AMR1, AMS, AMSH1, AMSH3, AMT1;3, AMT1;4, AMT2, AMY1, AMY2, AMY3, AN3, ANAC026, ANAC087, ANK, ANK1, ANL2, ANNAT1,
ANNAT2, ANNAT3, ANT, ANT1, ANTR2, AO, AO1, AO4, AOAT2, AOC1, AOC2, AOC3, AOC4, AOP1, AOP3, AOS, AOX1D, AP1, AP19, AP2, AP3, APC1, APC10, APC2, APD1,
APG1, APG10, APG12B, APG8A, APK, APK1A, APK2A, APK2B, APL, APL2, APL4, APP1, APR1, APRL4, APRL6, APRR2, APRR4, APRR6, APS1, APS2, APS4, APT1, APT2, APT3, APT4,
APTX, APX1, APX5, AR781, ARA-2, ARA1, ARA4, ARA6, ARABIDILLO-1, ARAC1, ARAC5, ARAD1, ARC5, ARCK1, ARD1, ARF1, ARF10, ARF11, ARF13, ARF14, ARF15, ARF16, ARF17, ARF19, ARF1A1C,
ARF2, ARF20, ARF23, ARF3, ARF4, ARF8, ARF9, ARFA1D, ARFB1A, ARG1, ARGAH1, ARGAH2, ARI1, ARI11, ARI12, ARI15, ARI16, ARI3, ARI5, ARI7, ARI8, ARK2, ARK3, ARL, ARL1,
ARL2, ARLA1A, ARLA1D, ARO3, ARO4, ARP2, ARP7, ARP8, arpc2b, ARPN, ARR11, ARR3, ARR4, ARR7, ARR9, ArRABA1h, ARSK1, ARV1, ARV2, AS1, AS2, ASA1, ASA2, ASE1, ASG1,
ASG8, ASHH1, ASHH3, ASL1, ASL15, ASL5, ASL9, ASML2, ASN3, ASP3, ASPG1, AST56, AST91, ASY1, ASY2, AT-HF, AT-HSFA5, AT-HSFB2B, AT-P4H-1, AT1G01073, AT1G01250, AT1G01300, AT1G01310, AT1G01320, AT1G01390,
AT1G01471, AT1G01490, AT1G01500, AT1G01640, AT1G01660, AT1G01670, AT1G01830, AT1G01920, AT1G01980, AT1G02030, AT1G02070, AT1G02074, AT1G02080, AT1G02110, AT1G02150, AT1G02228, AT1G02260, AT1G02270, AT1G02300, AT1G02370, AT1G02391, AT1G02420, AT1G02460, AT1G02540, AT1G02600,
AT1G02620, AT1G02660, AT1G02681, AT1G02710, AT1G02740, AT1G02760, AT1G02810, AT1G02890, AT1G02952, AT1G02990, AT1G03022, AT1G03030, AT1G03040, AT1G03070, AT1G03103, AT1G03150, AT1G03220, AT1G03230, AT1G03250, AT1G03280, AT1G03290, AT1G03370, AT1G03440, AT1G03457, AT1G03580,
AT1G03590, AT1G03610, AT1G03620, AT1G03640, AT1G03700, AT1G03710, AT1G03720, AT1G03730, AT1G03760, AT1G03830, AT1G03890, AT1G03920, AT1G03982, AT1G04140, AT1G04150, AT1G04171, AT1G04210, AT1G04280, AT1G04300, AT1G04320, AT1G04330, AT1G04360, AT1G04380, AT1G04430, AT1G04480,
AT1G04490, AT1G04555, AT1G04570, AT1G04650, AT1G04660, AT1G04670, AT1G04680, AT1G04684, AT1G04700, AT1G04770, AT1G04790, AT1G04830, AT1G04880, AT1G04970, AT1G04990, AT1G05040, AT1G05090, AT1G05120, AT1G05136, AT1G05150, AT1G05170, AT1G05220, AT1G05250, AT1G05270, AT1G05290,
AT1G05291, AT1G05320, AT1G05330, AT1G05340, AT1G05370, AT1G05430, AT1G05520, AT1G05550, AT1G05562, AT1G05575, AT1G05577, AT1G05660, AT1G05675, AT1G05805, AT1G05835, AT1G05870, AT1G05920, AT1G05960, AT1G05980, AT1G06030, AT1G06070, AT1G06090, AT1G06100, AT1G06149, AT1G06200,
AT1G06240, AT1G06340, AT1G06360, AT1G06420, AT1G06480, AT1G06500, AT1G06590, AT1G06690, AT1G06700, AT1G06710, AT1G06790, AT1G06860, AT1G06880, AT1G06890, AT1G06925, AT1G06980, AT1G06990, AT1G07040, AT1G07050, AT1G07100, AT1G07135, AT1G07160, AT1G07270, AT1G07280, AT1G07450,
AT1G07470, AT1G07560, AT1G07615, AT1G07650, AT1G07680, AT1G07690, AT1G07700, AT1G07705, AT1G07870, AT1G07901, AT1G07920, AT1G07930, AT1G07940, AT1G07970, AT1G07990, AT1G08032, AT1G08035, AT1G08110, AT1G08120, AT1G08125, AT1G08220, AT1G08310, AT1G08315, AT1G08440, AT1G08530,
AT1G08670, AT1G08760, AT1G08800, AT1G08890, AT1G08900, AT1G08910, AT1G08940, AT1G08985, AT1G09010, AT1G09176, AT1G09190, AT1G09195, AT1G09200, AT1G09220, AT1G09230, AT1G09245, AT1G09250, AT1G09310, AT1G09320, AT1G09480, AT1G09500, AT1G09550, AT1G09640, AT1G09645, AT1G09660,
AT1G09680, AT1G09690, AT1G09740, AT1G09794, AT1G09800, AT1G09920, AT1G09980, AT1G10000, AT1G10020, AT1G10040, AT1G10090, AT1G10100, AT1G10140, AT1G10260, AT1G10280, AT1G10300, AT1G10310, AT1G10350, AT1G10385, AT1G10410, AT1G10417, AT1G10490, AT1G10530, AT1G10588, AT1G10610,
AT1G10650, AT1G10652, AT1G10657, AT1G10660, AT1G10682, AT1G10690, AT1G10720, AT1G10740, AT1G10745, AT1G10747, AT1G10750, AT1G10770, AT1G10780, AT1G10790, AT1G10800, AT1G10820, AT1G10865, AT1G10890, AT1G10900, AT1G11040, AT1G11060, AT1G11090, AT1G11145, AT1G11150, AT1G11160,
AT1G11170, AT1G11175, AT1G11185, AT1G11210, AT1G11220, AT1G11230, AT1G11265, AT1G11320, AT1G11330, AT1G11360, AT1G11362, AT1G11370, AT1G11540, AT1G11572, AT1G11608, AT1G11620, AT1G11640, AT1G11660, AT1G11670, AT1G11690, AT1G11740, AT1G11770, AT1G11820, AT1G11880, AT1G11900,
AT1G11915, AT1G11920, AT1G11925, AT1G11940, AT1G11950, AT1G11960, AT1G11990, AT1G12000, AT1G12030, AT1G12070, AT1G12080, AT1G12100, AT1G12120, AT1G12160, AT1G12180, AT1G12190, AT1G12230, AT1G12244, AT1G12330, AT1G12340, AT1G12423, AT1G12450, AT1G12451, AT1G12460, AT1G12500,
AT1G12540, AT1G12570, AT1G12590, AT1G12600, AT1G12630, AT1G12660, AT1G12663, AT1G12669, AT1G12670, AT1G12672, AT1G12730, AT1G12790, AT1G12800, AT1G12845, AT1G12870, AT1G12930, AT1G12938, AT1G12960, AT1G12990, AT1G13000, AT1G13130, AT1G13190, AT1G13200, AT1G13240, AT1G13310,
AT1G13350, AT1G13360, AT1G13380, AT1G13390, AT1G13410, AT1G13448, AT1G13470, AT1G13605, AT1G13607, AT1G13609, AT1G13630, AT1G13670, AT1G13680, AT1G13720, AT1G13750, AT1G13755, AT1G13820, AT1G13850, AT1G13930, AT1G13940, AT1G14010, AT1G14020, AT1G14048, AT1G14160, AT1G14190,
AT1G14250, AT1G14260, AT1G14330, AT1G14340, AT1G14345, AT1G14390, AT1G14450, AT1G14455, AT1G14470, AT1G14580, AT1G14590, AT1G14600, AT1G14670, AT1G14686, AT1G14688, AT1G14710, AT1G14730, AT1G14780, AT1G14810, AT1G14890, AT1G14910, AT1G14930, AT1G14940, AT1G14950, AT1G14960,
AT1G15015, AT1G15060, AT1G15120, AT1G15125, AT1G15130, AT1G15290, AT1G15320, AT1G15490, AT1G15540, AT1G15560, AT1G15590, AT1G15600, AT1G15620, AT1G15640, AT1G15670, AT1G15740, AT1G15757, AT1G15760, AT1G15770, AT1G15850, AT1G15890, AT1G15920, AT1G15940, AT1G15970, AT1G16000,
AT1G16100, AT1G16260, AT1G16320, AT1G16350, AT1G16500, AT1G16515, AT1G16650, AT1G16670, AT1G16740, AT1G16750, AT1G16820, AT1G16830, AT1G16840, AT1G16850, AT1G16940, AT1G16950, AT1G16960, AT1G17030, AT1G17090, AT1G17130, AT1G17145, AT1G17147, AT1G17200, AT1G17255, AT1G17285,
AT1G17310, AT1G17330, AT1G17340, AT1G17345, AT1G17360, AT1G17400, AT1G17410, AT1G17430, AT1G17450, AT1G17495, AT1G17500, AT1G17545, AT1G17665, AT1G17680, AT1G17744, AT1G17830, AT1G17930, AT1G17940, AT1G17960, AT1G17970, AT1G18050, AT1G18130, AT1G18240, AT1G18265, AT1G18335,
AT1G18360, AT1G18420, AT1G18460, AT1G18470, AT1G18490, AT1G18540, AT1G18610, AT1G18720, AT1G18735, AT1G18810, AT1G18820, AT1G18830, AT1G18850, AT1G18871, AT1G18900, AT1G19000, AT1G19040, AT1G19060, AT1G19110, AT1G19115, AT1G19160, AT1G19170, AT1G19210, AT1G19230, AT1G19260,
AT1G19310, AT1G19320, AT1G19370, AT1G19380, AT1G19390, AT1G19400, AT1G19410, AT1G19430, AT1G19450, AT1G19460, AT1G19530, AT1G19540, AT1G19560, AT1G19600, AT1G19620, AT1G19650, AT1G19690, AT1G19715, AT1G19740, AT1G19830, AT1G19835, AT1G19840, AT1G19860, AT1G19900, AT1G19930,
AT1G19960, AT1G19990, AT1G20030, AT1G20040, AT1G20065, AT1G20070, AT1G20100, AT1G20120, AT1G20132, AT1G20180, AT1G20230, AT1G20240, AT1G20270, AT1G20300, AT1G20320, AT1G20390, AT1G20405, AT1G20410, AT1G20470, AT1G20490, AT1G20500, AT1G20530, AT1G20550, AT1G20600, AT1G20640,
AT1G20730, AT1G20750, AT1G20760, AT1G20770, AT1G20790, AT1G20795, AT1G20820, AT1G20823, AT1G20870, AT1G20890, AT1G20910, AT1G20940, AT1G20990, AT1G21000, AT1G21010, AT1G21050, AT1G21060, AT1G21090, AT1G21140, AT1G21150, AT1G21220, AT1G21300, AT1G21320, AT1G21323, AT1G21327,
AT1G21330, AT1G21380, AT1G21395, AT1G21400, AT1G21420, AT1G21440, AT1G21475, AT1G21490, AT1G21500, AT1G21520, AT1G21525, AT1G21528, AT1G21530, AT1G21550, AT1G21560, AT1G21580, AT1G21590, AT1G21630, AT1G21651, AT1G21660, AT1G21670, AT1G21680, AT1G21695, AT1G21730, AT1G21738,
AT1G21810, AT1G21830, AT1G21835, AT1G21920, AT1G21940, AT1G21950, AT1G21960, AT1G21990, AT1G22000, AT1G22030, AT1G22040, AT1G22060, AT1G22065, AT1G22100, AT1G22110, AT1G22120, AT1G22140, AT1G22160, AT1G22180, AT1G22230, AT1G22250, AT1G22270, AT1G22320, AT1G22330, AT1G22350,
AT1G22410, AT1G22420, AT1G22430, AT1G22440, AT1G22470, AT1G22490, AT1G22570, AT1G22600, AT1G22610, AT1G22630, AT1G22670, AT1G22700, AT1G22720, AT1G22767, AT1G22850, AT1G22870, AT1G22890, AT1G23030, AT1G23037, AT1G23040, AT1G23052, AT1G23074, AT1G23100, AT1G23110, AT1G23140,
AT1G23160, AT1G23170, AT1G23200, AT1G23205, AT1G23220, AT1G23350, AT1G23390, AT1G23410, AT1G23440, AT1G23450, AT1G23460, AT1G23510, AT1G23530, AT1G23570, AT1G23600, AT1G23610, AT1G23620, AT1G23640, AT1G23690, AT1G23700, AT1G23710, AT1G23724, AT1G23750, AT1G23810, AT1G23880,
AT1G23910, AT1G23940, AT1G23950, AT1G23980, AT1G23990, AT1G24000, AT1G24010, AT1G24040, AT1G24050, AT1G24068, AT1G24090, AT1G24110, AT1G24140, AT1G24159, AT1G24160, AT1G24210, AT1G24212, AT1G24220, AT1G24250, AT1G24256, AT1G24290, AT1G24310, AT1G24405, AT1G24420, AT1G24440,
AT1G24480, AT1G24485, AT1G24530, AT1G24570, AT1G24575, AT1G24577, AT1G24580, AT1G24600, AT1G24640, AT1G24650, AT1G24733, AT1G25240, AT1G25300, AT1G25370, AT1G25400, AT1G25422, AT1G25430, AT1G25472, AT1G25480, AT1G25500, AT1G25530, AT1G25550, AT1G25570, AT1G25988, AT1G26090,
AT1G26190, AT1G26208, AT1G26240, AT1G26250, AT1G26270, AT1G26290, AT1G26300, AT1G26320, AT1G26330, AT1G26370, AT1G26380, AT1G26410, AT1G26430, AT1G26450, AT1G26460, AT1G26580, AT1G26590, AT1G26610, AT1G26620, AT1G26690, AT1G26720, AT1G26730, AT1G26762, AT1G26790, AT1G26797,
AT1G26800, AT1G26860, AT1G26911, AT1G26916, AT1G26920, AT1G26921, AT1G26930, AT1G26940, AT1G26970, AT1G26976, AT1G26990, AT1G27020, AT1G27030, AT1G27040, AT1G27090, AT1G27110, AT1G27180, AT1G27200, AT1G27213, AT1G27220, AT1G27240, AT1G27250, AT1G27285, AT1G27290, AT1G27385,
AT1G27420, AT1G27530, AT1G27540, AT1G27560, AT1G27570, AT1G27580, AT1G27595, AT1G27640, AT1G27660, AT1G27670, AT1G27690, AT1G27750, AT1G27752, AT1G27820, AT1G27890, AT1G27900, AT1G27990, AT1G28002, AT1G28020, AT1G28040, AT1G28060, AT1G28080, AT1G28100, AT1G28120, AT1G28135,
AT1G28140, AT1G28150, AT1G28180, AT1G28190, AT1G28240, AT1G28250, AT1G28260, AT1G28304, AT1G28305, AT1G28306, AT1G28307, AT1G28310, AT1G28323, AT1G28350, AT1G28375, AT1G28400, AT1G28447, AT1G28500, AT1G28510, AT1G28570, AT1G28591, AT1G28600, AT1G28610, AT1G28620, AT1G28630,
AT1G28700, AT1G28720, AT1G28810, AT1G28930, AT1G28990, AT1G29000, AT1G29010, AT1G29020, AT1G29025, AT1G29070, AT1G29080, AT1G29090, AT1G29100, AT1G29110, AT1G29120, AT1G29160, AT1G29179, AT1G29180, AT1G29195, AT1G29220, AT1G29270, AT1G29290, AT1G29360, AT1G29380, AT1G29475,
AT1G29480, AT1G29520, AT1G29580, AT1G29650, AT1G29660, AT1G29670, AT1G29700, AT1G29715, AT1G29720, AT1G29770, AT1G29780, AT1G29830, AT1G29950, AT1G29965, AT1G30016, AT1G30020, AT1G30030, AT1G30050, AT1G30070, AT1G30080, AT1G30090, AT1G30140, AT1G30190, AT1G30200, AT1G30240,
AT1G30250, AT1G30280, AT1G30282, AT1G30320, AT1G30340, AT1G30350, AT1G30430, AT1G30440, AT1G30470, AT1G30473, AT1G30580, AT1G30590, AT1G30630, AT1G30660, AT1G30700, AT1G30710, AT1G30730, AT1G30740, AT1G30755, AT1G30757, AT1G30760, AT1G30780, AT1G30784, AT1G30795, AT1G30800,
AT1G30814, AT1G30820, AT1G30830, AT1G30845, AT1G30920, AT1G30940, AT1G30945, AT1G30960, AT1G31030, AT1G31040, AT1G31050, AT1G31072, AT1G31090, AT1G31110, AT1G31130, AT1G31175, AT1G31210, AT1G31220, AT1G31240, AT1G31245, AT1G31274, AT1G31300, AT1G31310, AT1G31319, AT1G31335,
AT1G31355, AT1G31370, AT1G31430, AT1G31440, AT1G31490, AT1G31500, AT1G31530, AT1G31540, AT1G31550, AT1G31670, AT1G31690, AT1G31710, AT1G31772, AT1G31780, AT1G31790, AT1G31850, AT1G31870, AT1G31900, AT1G31910, AT1G31920, AT1G31935, AT1G31940, AT1G31950, AT1G31983, AT1G31990,
AT1G32030, AT1G32040, AT1G32049, AT1G32090, AT1G32110, AT1G32120, AT1G32160, AT1G32172, AT1G32190, AT1G32225, AT1G32250, AT1G32280, AT1G32360, AT1G32410, AT1G32420, AT1G32430, AT1G32460, AT1G32520, AT1G32530, AT1G32570, AT1G32580, AT1G32585, AT1G32600, AT1G32650, AT1G32660,
AT1G32690, AT1G32700, AT1G32710, AT1G32720, AT1G32730, AT1G32740, AT1G32760, AT1G32763, AT1G32780, AT1G32860, AT1G32880, AT1G32890, AT1G32930, AT1G32950, AT1G33020, AT1G33030, AT1G33055, AT1G33080, AT1G33090, AT1G33102, AT1G33120, AT1G33170, AT1G33190, AT1G33200, AT1G33220,
AT1G33260, AT1G33290, AT1G33300, AT1G33320, AT1G33330, AT1G33340, AT1G33370, AT1G33420, AT1G33440, AT1G33475, AT1G33500, AT1G33590, AT1G33600, AT1G33607, AT1G33700, AT1G33709, AT1G33740, AT1G33743, AT1G33760, AT1G33770, AT1G33780, AT1G33785, AT1G33813, AT1G33830, AT1G33840,
AT1G33850, AT1G33855, AT1G33860, AT1G33870, AT1G33880, AT1G33890, AT1G33900, AT1G33910, AT1G33930, AT1G33940, AT1G33950, AT1G34041, AT1G34042, AT1G34044, AT1G34046, AT1G34050, AT1G34070, AT1G34100, AT1G34110, AT1G34160, AT1G34200, AT1G34220, AT1G34240, AT1G34250, AT1G34280,
AT1G34281, AT1G34300, AT1G34320, AT1G34330, AT1G34360, AT1G34392, AT1G34400, AT1G34470, AT1G34480, AT1G34500, AT1G34510, AT1G34545, AT1G34570, AT1G34575, AT1G34580, AT1G34640, AT1G34660, AT1G34750, AT1G35040, AT1G35050, AT1G35110, AT1G35120, AT1G35143, AT1G35150, AT1G35180,
AT1G35183, AT1G35186, AT1G35190, AT1G35200, AT1G35210, AT1G35220, AT1G35242, AT1G35250, AT1G35330, AT1G35333, AT1G35340, AT1G35365, AT1G35420, AT1G35430, AT1G35461, AT1G35465, AT1G35480, AT1G35510, AT1G35513, AT1G35516, AT1G35535, AT1G35537, AT1G35545, AT1G35550, AT1G35560,
AT1G35590, AT1G35610, AT1G35614, AT1G35617, AT1G35630, AT1G35640, AT1G35700, AT1G35710, AT1G35735, AT1G35740, AT1G35745, AT1G35760, AT1G35770, AT1G35780, AT1G35790, AT1G35830, AT1G35840, AT1G35870, AT1G35900, AT1G35920, AT1G35940, AT1G35960, AT1G35980, AT1G35990, AT1G36010,
AT1G36050, AT1G36060, AT1G36070, AT1G36090, AT1G36105, AT1G36130, AT1G36140, AT1G36150, AT1G36185, AT1G36190, AT1G36200, AT1G36210, AT1G36220, AT1G36225, AT1G36230, AT1G36250, AT1G36260, AT1G36272, AT1G36290, AT1G36300, AT1G36305, AT1G36310, AT1G36320, AT1G36350, AT1G36360,
AT1G36395, AT1G36420, AT1G36450, AT1G36480, AT1G36485, AT1G36490, AT1G36495, AT1G36500, AT1G36510, AT1G36520, AT1G36570, AT1G36580, AT1G36620, AT1G36622, AT1G36650, AT1G36675, AT1G36690, AT1G36730, AT1G36732, AT1G36740, AT1G36840, AT1G36910, AT1G36915, AT1G36925, AT1G36927,
AT1G36936, AT1G36940, AT1G36990, AT1G37000, AT1G37010, AT1G37030, AT1G37035, AT1G37037, AT1G37038, AT1G37040, AT1G37057, AT1G37080, AT1G37090, AT1G37095, AT1G37113, AT1G37120, AT1G37162, AT1G37180, AT1G38065, AT1G38140, AT1G38149, AT1G40099, AT1G40390, AT1G40470, AT1G41760,
AT1G41790, AT1G41810, AT1G41820, AT1G41825, AT1G41840, AT1G41850, AT1G41855, AT1G42110, AT1G42150, AT1G42210, AT1G42220, AT1G42290, AT1G42300, AT1G42310, AT1G42320, AT1G42350, AT1G42393, AT1G42420, AT1G42430, AT1G42440, AT1G42450, AT1G42460, AT1G42470, AT1G42480, AT1G42490,
AT1G42525, AT1G42580, AT1G42590, AT1G42595, AT1G42610, AT1G42650, AT1G42655, AT1G42698, AT1G42699, AT1G42700, AT1G42710, AT1G42888, AT1G42924, AT1G42960, AT1G42980, AT1G43000, AT1G43005, AT1G43010, AT1G43020, AT1G43030, AT1G43040, AT1G43070, AT1G43140, AT1G43145, AT1G43150,
AT1G43180, AT1G43200, AT1G43245, AT1G43320, AT1G43330, AT1G43387, AT1G43415, AT1G43502, AT1G43570, AT1G43575, AT1G43600, AT1G43610, AT1G43624, AT1G43630, AT1G43660, AT1G43665, AT1G43666, AT1G43667, AT1G43675, AT1G43690, AT1G43760, AT1G43765, AT1G43770, AT1G43777, AT1G43781,
AT1G43810, AT1G43835, AT1G43845, AT1G43883, AT1G43897, AT1G43900, AT1G43940, AT1G43995, AT1G43997, AT1G44000, AT1G44010, AT1G44020, AT1G44030, AT1G44045, AT1G44050, AT1G44075, AT1G44080, AT1G44085, AT1G44094, AT1G44120, AT1G44125, AT1G44130, AT1G44140, AT1G44180, AT1G44224,
AT1G44286, AT1G44382, AT1G44510, AT1G44542, AT1G44608, AT1G44641, AT1G44674, AT1G44707, AT1G44740, AT1G44760, AT1G44780, AT1G44790, AT1G44810, AT1G44820, AT1G44830, AT1G44835, AT1G44890, AT1G44920, AT1G44940, AT1G44941, AT1G45000, AT1G45010, AT1G45015, AT1G45040, AT1G45063,
AT1G45110, AT1G45120, AT1G45140, AT1G45150, AT1G45160, AT1G45163, AT1G45165, AT1G45207, AT1G45230, AT1G45242, AT1G45403, AT1G45688, AT1G46048, AT1G46120, AT1G46192, AT1G46336, AT1G46554, AT1G46840, AT1G46912, AT1G47300, AT1G47330, AT1G47340, AT1G47350, AT1G47370, AT1G47380,
AT1G47389, AT1G47395, AT1G47400, AT1G47405, AT1G47410, AT1G47430, AT1G47450, AT1G47470, AT1G47485, AT1G47495, AT1G47520, AT1G47530, AT1G47540, AT1G47578, AT1G47606, AT1G47610, AT1G47625, AT1G47670, AT1G47680, AT1G47705, AT1G47730, AT1G47740, AT1G47765, AT1G47786, AT1G47790,
AT1G47810, AT1G47813, AT1G47830, AT1G47860, AT1G47880, AT1G47885, AT1G47900, AT1G47910, AT1G47930, AT1G47940, AT1G47980, AT1G48010, AT1G48070, AT1G48080, AT1G48090, AT1G48095, AT1G48100, AT1G48145, AT1G48170, AT1G48180, AT1G48195, AT1G48210, AT1G48220, AT1G48230, AT1G48290,
AT1G48325, AT1G48330, AT1G48340, AT1G48405, AT1G48440, AT1G48490, AT1G48510, AT1G48540, AT1G48550, AT1G48598, AT1G48640, AT1G48650, AT1G48660, AT1G48690, AT1G48740, AT1G48745, AT1G48750, AT1G48800, AT1G48810, AT1G48820, AT1G48830, AT1G48890, AT1G48912, AT1G48950, AT1G48970,
AT1G48980, AT1G48990, AT1G49000, AT1G49032, AT1G49050, AT1G49060, AT1G49080, AT1G49090, AT1G49100, AT1G49150, AT1G49180, AT1G49200, AT1G49210, AT1G49220, AT1G49230, AT1G49250, AT1G49260, AT1G49290, AT1G49330, AT1G49350, AT1G49360, AT1G49370, AT1G49440, AT1G49450, AT1G49460,
AT1G49475, AT1G49490, AT1G49500, AT1G49560, AT1G49570, AT1G49580, AT1G49650, AT1G49700, AT1G49715, AT1G49730, AT1G49740, AT1G49790, AT1G49830, AT1G49840, AT1G49870, AT1G49900, AT1G49940, AT1G49960, AT1G49980, AT1G50020, AT1G50040, AT1G50050, AT1G50100, AT1G50140, AT1G50160,
AT1G50220, AT1G50280, AT1G50330, AT1G50340, AT1G50390, AT1G50410, AT1G50450, AT1G50470, AT1G50570, AT1G50590, AT1G50620, AT1G50650, AT1G50660, AT1G50720, AT1G50730, AT1G50732, AT1G50780, AT1G50790, AT1G50850, AT1G50870, AT1G50880, AT1G50890, AT1G50910, AT1G50950, AT1G50954,
AT1G50970, AT1G50980, AT1G51000, AT1G51020, AT1G51035, AT1G51040, AT1G51050, AT1G51055, AT1G51080, AT1G51085, AT1G51090, AT1G51160, AT1G51172, AT1G51175, AT1G51200, AT1G51210, AT1G51230, AT1G51240, AT1G51250, AT1G51290, AT1G51300, AT1G51330, AT1G51350, AT1G51355, AT1G51405,
AT1G51410, AT1G51440, AT1G51480, AT1G51550, AT1G51610, AT1G51620, AT1G51745, AT1G51790, AT1G51802, AT1G51805, AT1G51810, AT1G51830, AT1G51870, AT1G51900, AT1G51910, AT1G51915, AT1G51930, AT1G51980, AT1G51990, AT1G52050, AT1G52060, AT1G52070, AT1G52110, AT1G52120, AT1G52130,
AT1G52140, AT1G52155, AT1G52170, AT1G52180, AT1G52190, AT1G52191, AT1G52200, AT1G52210, AT1G52211, AT1G52310, AT1G52315, AT1G52320, AT1G52330, AT1G52342, AT1G52343, AT1G52350, AT1G52370, AT1G52415, AT1G52460, AT1G52490, AT1G52550, AT1G52590, AT1G52600, AT1G52610, AT1G52618,
AT1G52695, AT1G52696, AT1G52700, AT1G52710, AT1G52750, AT1G52770, AT1G52780, AT1G52810, AT1G52840, AT1G52860, AT1G52870, AT1G52900, AT1G52905, AT1G52942, AT1G52950, AT1G52960, AT1G52990, AT1G53010, AT1G53039, AT1G53050, AT1G53060, AT1G53070, AT1G53080, AT1G53100, AT1G53163,
AT1G53180, AT1G53190, AT1G53200, AT1G53233, AT1G53282, AT1G53340, AT1G53345, AT1G53350, AT1G53380, AT1G53410, AT1G53420, AT1G53430, AT1G53440, AT1G53450, AT1G53460, AT1G53600, AT1G53610, AT1G53620, AT1G53625, AT1G53635, AT1G53640, AT1G53690, AT1G53820, AT1G53950, AT1G54010,
AT1G54020, AT1G54050, AT1G54095, AT1G54200, AT1G54217, AT1G54260, AT1G54355, AT1G54385, AT1G54410, AT1G54420, AT1G54430, AT1G54440, AT1G54445, AT1G54450, AT1G54460, AT1G54500, AT1G54540, AT1G54575, AT1G54620, AT1G54640, AT1G54650, AT1G54700, AT1G54730, AT1G54740, AT1G54750,
AT1G54775, AT1G54790, AT1G54820, AT1G54840, AT1G54850, AT1G54880, AT1G54905, AT1G54950, AT1G54955, AT1G55000, AT1G55030, AT1G55035, AT1G55045, AT1G55090, AT1G55140, AT1G55170, AT1G55175, AT1G55200, AT1G55207, AT1G55210, AT1G55220, AT1G55260, AT1G55270, AT1G55280, AT1G55340,
AT1G55360, AT1G55365, AT1G55390, AT1G55400, AT1G55410, AT1G55430, AT1G55450, AT1G55525, AT1G55535, AT1G55604, AT1G55615, AT1G55625, AT1G55660, AT1G55690, AT1G55700, AT1G55710, AT1G55760, AT1G55770, AT1G55805, AT1G55830, AT1G55840, AT1G55950, AT1G56020, AT1G56030, AT1G56085,
AT1G56120, AT1G56130, AT1G56210, AT1G56220, AT1G56230, AT1G56242, AT1G56270, AT1G56300, AT1G56310, AT1G56385, AT1G56390, AT1G56400, AT1G56415, AT1G56418, AT1G56423, AT1G56480, AT1G56490, AT1G56500, AT1G56520, AT1G56530, AT1G56540, AT1G56553, AT1G56610, AT1G56612, AT1G56620,
AT1G56640, AT1G56660, AT1G56680, AT1G56710, AT1G56720, AT1G57530, AT1G57540, AT1G57570, AT1G57590, AT1G57600, AT1G57650, AT1G57660, AT1G57670, AT1G57700, AT1G57710, AT1G57730, AT1G57740, AT1G57760, AT1G57770, AT1G57777, AT1G57780, AT1G57790, AT1G57810, AT1G57850, AT1G57906,
AT1G58007, AT1G58010, AT1G58025, AT1G58040, AT1G58050, AT1G58055, AT1G58060, AT1G58090, AT1G58110, AT1G58120, AT1G58122, AT1G58130, AT1G58150, AT1G58170, AT1G58220, AT1G58225, AT1G58230, AT1G58235, AT1G58242, AT1G58248, AT1G58265, AT1G58310, AT1G58320, AT1G58390, AT1G58400,
AT1G58410, AT1G58420, AT1G58460, AT1G58561, AT1G58590, AT1G58602, AT1G58643, AT1G59453, AT1G59535, AT1G59630, AT1G59660, AT1G59675, AT1G59690, AT1G59722, AT1G59725, AT1G59740, AT1G59770, AT1G59780, AT1G59790, AT1G59800, AT1G59833, AT1G59835, AT1G59860, AT1G59880, AT1G59885,
AT1G59970, AT1G60000, AT1G60010, AT1G60060, AT1G60070, AT1G60080, AT1G60095, AT1G60110, AT1G60120, AT1G60130, AT1G60150, AT1G60160, AT1G60200, AT1G60230, AT1G60240, AT1G60320, AT1G60330, AT1G60340, AT1G60400, AT1G60410, AT1G60420, AT1G60460, AT1G60480, AT1G60505, AT1G60520,
AT1G60580, AT1G60590, AT1G60610, AT1G60670, AT1G60680, AT1G60690, AT1G60730, AT1G60760, AT1G60783, AT1G60830, AT1G60890, AT1G60900, AT1G60995, AT1G61030, AT1G61060, AT1G61065, AT1G61080, AT1G61095, AT1G61097, AT1G61105, AT1G61160, AT1G61190, AT1G61200, AT1G61240, AT1G61255,
AT1G61260, AT1G61320, AT1G61350, AT1G61440, AT1G61490, AT1G61500, AT1G61540, AT1G61575, AT1G61590, AT1G61600, AT1G61610, AT1G61660, AT1G61667, AT1G61670, AT1G61685, AT1G61688, AT1G61710, AT1G61730, AT1G61740, AT1G61750, AT1G61795, AT1G61830, AT1G61840, AT1G61850, AT1G61890,
AT1G61900, AT1G61910, AT1G61920, AT1G61930, AT1G61960, AT1G62010, AT1G62045, AT1G62050, AT1G62070, AT1G62120, AT1G62130, AT1G62181, AT1G62210, AT1G62214, AT1G62230, AT1G62240, AT1G62270, AT1G62290, AT1G62305, AT1G62310, AT1G62320, AT1G62370, AT1G62410, AT1G62420, AT1G62450,
AT1G62480, AT1G62500, AT1G62510, AT1G62520, AT1G62550, AT1G62610, AT1G62650, AT1G62660, AT1G62680, AT1G62695, AT1G62766, AT1G62770, AT1G62790, AT1G62835, AT1G62860, AT1G62863, AT1G62870, AT1G62880, AT1G62914, AT1G62950, AT1G62975, AT1G63010, AT1G63040, AT1G63100, AT1G63105,
AT1G63110, AT1G63140, AT1G63200, AT1G63206, AT1G63210, AT1G63220, AT1G63230, AT1G63240, AT1G63280, AT1G63295, AT1G63300, AT1G63340, AT1G63370, AT1G63410, AT1G63420, AT1G63430, AT1G63480, AT1G63522, AT1G63560, AT1G63580, AT1G63600, AT1G63640, AT1G63660, AT1G63720, AT1G63740
